# Rala (Ras like proto-oncogene A)

Organism: Mus musculus
Source: TFLink, small- and large-scale evidence

Targets (1):
Fos
